EXOSC4 (Homo sapiens): relations recorded in curated interaction databases

EXOSC4 interacts with ABCE1 (BioGRID) [PMID 25659154]; ADAR (IntAct/BioGRID) [PMID 26496610]; AFG2B (IntAct/BioGRID) [PMID 26496610]; AICDA (IntAct/BioGRID) [PMID 21255825]; AKR1A1 (BIND/IntAct/BioGRID/HPRD) [PMID 15231747]; ATG16L1 (BioGRID) [PMID 30196744]; C1D (IntAct/BioGRID) [PMID 28514442, 33961781]; CAPZB (BioGRID) [PMID 35271311]; CBX8 (IntAct/BioGRID) [PMID 26496610]; CCNF (BioGRID) [PMID 36114006]; CCNO (HPRD) [PMID 14527413]; CDK7 (BioGRID) [PMID 36042349]; CDK9 (BioGRID) [PMID 26209609]; CHAMP1 (IntAct/BioGRID) [PMID 26496610]; CIT (BioGRID) [PMID 31586073]; CLEC16A (BioGRID) [PMID 36538041]; COMMD4 (BioGRID) [PMID 26186194]; CTPS1 (BioGRID) [PMID 35831314]; DCAF13 (BioGRID) [PMID 29499938]; DCP2 (HPRD) [PMID 14527413]; DDRGK1 (BioGRID) [PMID 32807901]; DDX47 (BioGRID) [PMID 22939629]; DHPS (IntAct/BioGRID) [PMID 27173435]; DIS3 (IntAct/BioGRID/HPRD) [PMID 11719186, 20531386, 26344197]; DIS3L (IntAct/BioGRID) [PMID 20531386, 24981860, 26496610, 33961781].
EXOSC4 interacts with DOT1L (BioGRID) [PMID 35850772]; DRG1 (BioGRID) [PMID 35271311]; DXO (BIND/IntAct/BioGRID/HPRD) [PMID 15231747]; E2F4 (BioGRID) [PMID 35253629]; EED (BioGRID) [PMID 24457600]; EEF1A1 (BIND/IntAct/BioGRID/HPRD) [PMID 15231747]; EFTUD2 (BioGRID) [PMID 28515276]; EIF2B4 (IntAct/BioGRID) [PMID 26496610]; EIF2S2 (IntAct/BioGRID) [PMID 26496610]; EIF4E2 (BioGRID) [PMID 24981860]; ESR1 (IntAct/BioGRID) [PMID 21182203, 31527615]; ESR2 (IntAct/BioGRID) [PMID 21182203]; ETFA (IntAct/BioGRID) [PMID 26496610]; EXOSC1 (BIND/IntAct/DIP/BioGRID/HPRD) [PMID 11719186, 12419256, 12788944, 15231747, 20531386, 24981860 and 6 more]; EXOSC10 (BIND/IntAct/DIP/BioGRID/HPRD) [PMID 11719186, 15231747, 17545563, 20531386, 21255825, 22939629 and 7 more]; EXOSC2 (BIND/IntAct/DIP/BioGRID/HPRD) [PMID 11719186, 12419256, 14527413, 17545563, 20531386, 22939629 and 7 more]; EXOSC3 (BIND/IntAct/DIP/BioGRID/HPRD) [PMID 11719186, 15231747, 17545563, 20531386, 20531389, 21255825 and 10 more]; EXOSC5 (IntAct/DIP/BioGRID/HPRD) [PMID 11719186, 20531386, 22939629, 24981860, 25043052, 26344197 and 3 more]; EXOSC6 (IntAct/DIP/BioGRID/HPRD) [PMID 11719186, 20531386, 24981860, 25043052, 26344197, 26496610 and 1 more]; EXOSC7 (BIND/IntAct/DIP/BioGRID/HPRD) [PMID 11719186, 12419256, 20531386, 22939629, 24981860, 25043052 and 8 more]; EXOSC8 (IntAct/DIP/BioGRID/HPRD) [PMID 11719186, 17545563, 20531386, 22939629, 24981860, 25043052 and 5 more]; EXOSC9 (BIND/IntAct/DIP/BioGRID/HPRD) [PMID 11719186, 12788944, 15231747, 17545563, 20531386, 22939629 and 8 more]; EZH2 (BioGRID) [PMID 27634302]; FAHD1 (BIND/IntAct/BioGRID) [PMID 15231747]; FBXW7 (BioGRID) [PMID 33658012].
EXOSC4 interacts with FOXA1 (BioGRID) [PMID 27926873]; FZR1 (BioGRID) [PMID 33306668]; GABARAP (IntAct) [PMID 20562859]; GADD45GIP1 (BIND/IntAct/BioGRID/HPRD) [PMID 15231747]; GAR1 (IntAct/BioGRID) [PMID 26496610]; GIGYF2 (IntAct/BioGRID) [PMID 24981860]; GTF2IRD1 (BIND/IntAct/BioGRID/HPRD) [PMID 15231747]; H1-10 (BioGRID) [PMID 22863883]; H1-4 (BioGRID) [PMID 22863883]; H4C1 (BioGRID) [PMID 30804502]; H4C11 (BioGRID) [PMID 30804502]; H4C12 (BioGRID) [PMID 30804502]; H4C13 (BioGRID) [PMID 30804502]; H4C14 (BioGRID) [PMID 30804502]; H4C15 (BioGRID) [PMID 30804502]; H4C16 (BioGRID) [PMID 30804502]; H4C2 (BioGRID) [PMID 30804502]; H4C3 (BioGRID) [PMID 30804502]; H4C4 (BioGRID) [PMID 30804502]; H4C5 (BioGRID) [PMID 30804502]; H4C6 (BioGRID) [PMID 30804502]; H4C8 (BioGRID) [PMID 30804502]; H4C9 (BioGRID) [PMID 30804502]; HBS1L (BioGRID) [PMID 24981860, 27345150, 33961781]; HLA-B (IntAct) [PMID 17353931].
EXOSC4 interacts with HMGB3 (BioGRID) [PMID 26344197]; HNRNPA1 (IntAct/BioGRID) [PMID 26496610]; HNRNPD (BIND/IntAct/BioGRID/HPRD) [PMID 15231747]; HNRNPU (IntAct/BioGRID) [PMID 26496610]; HSPA8 (BioGRID) [PMID 32687490]; IFI16 (BioGRID) [PMID 25693804, 31665637]; IVNS1ABP (IntAct/BioGRID) [PMID 26496610]; KNOP1 (BioGRID) [PMID 33961781]; KPNA6 (BioGRID) [PMID 26344197]; LIG3 (IntAct/BioGRID) [PMID 26496610]; LNX1 (IntAct/BioGRID) [PMID 32296183]; LRRC47 (IntAct/BioGRID) [PMID 27173435]; LRRC59 (IntAct/BioGRID) [PMID 26496610]; LRRC8D (BIND/IntAct/BioGRID/HPRD) [PMID 15231747]; LRRK2 (IntAct) [PMID 31046837]; LUM (IntAct/BioGRID) [PMID 27173435]; MAP1B (BioGRID) [PMID 35777956]; MECP2 (IntAct/BioGRID) [PMID 26496610]; MED17 (IntAct/BioGRID) [PMID 26496610]; MEN1 (BioGRID) [PMID 35850772]; MPHOSPH6 (IntAct/BioGRID) [PMID 20531386, 24981860, 26344197, 26496610, 28877463, 33961781 and 1 more]; MPZL1 (BIND/BioGRID/HPRD) [PMID 15231747]; MRPL48 (IntAct/BioGRID) [PMID 26496610]; MTDH (IntAct/BioGRID) [PMID 26496610]; MTREX (IntAct/BioGRID/HPRD) [PMID 11719186, 20531386, 24981860, 33961781, 35831314].
EXOSC4 interacts with NCL (BioGRID) [PMID 27049334]; NEK1 (BIND/IntAct/BioGRID/HPRD) [PMID 15231747]; NFX1 (BioGRID) [PMID 31059266]; NMI (BioGRID) [PMID 22863883]; NOL6 (BioGRID) [PMID 33961781]; NOP56 (BioGRID) [PMID 26344197]; NTRK1 (BioGRID) [PMID 25921289]; OBSL1 (BioGRID) [PMID 31343991]; OSTM1 (BioGRID) [PMID 32188736]; PALS2 (HPRD) [PMID 11719186]; PARN (BioGRID/HPRD) [PMID 14527413, 35831314]; PDCD11 (BioGRID) [PMID 33961781]; PDP1 (HPRD) [PMID 14527413]; PHF1 (IntAct/BioGRID) [PMID 26496610]; PHF10 (IntAct/BioGRID) [PMID 24981860]; PIH1D1 (BioGRID) [PMID 28515276]; PLEKHA4 (BioGRID) [PMID 31091453]; POLE2 (IntAct/BioGRID) [PMID 32296183]; PPARA (BioGRID) [PMID 32296183]; PRMT1 (BioGRID) [PMID 34728620]; PRRC2B (BioGRID) [PMID 34133714]; PSIP1 (BioGRID) [PMID 22939629]; PSMA1 (BioGRID) [PMID 26344197]; PSMA3 (BioGRID) [PMID 26344197]; PSMA4 (BioGRID) [PMID 26344197].
EXOSC4 interacts with PSMA5 (BioGRID) [PMID 26344197]; PSMA6 (BioGRID) [PMID 26344197]; PSMC4 (BioGRID) [PMID 35831314]; PSPC1 (BioGRID) [PMID 35271311]; PTEN (BioGRID) [PMID 31685992]; PTPN2 (BioGRID) [PMID 27432908]; PWP2 (BioGRID) [PMID 33961781]; PYHIN1 (BioGRID) [PMID 28077445]; RBM14 (BioGRID) [PMID 33961781]; RBM7 (BioGRID) [PMID 24981860, 33961781]; RC3H2 (BioGRID) [PMID 30209976]; RECQL4 (BioGRID) [PMID 29229926]; RNF113A (BioGRID) [PMID 35819319]; RPL13 (IntAct/BioGRID) [PMID 26496610]; RPL18A (IntAct/BioGRID) [PMID 26496610]; RPL37A (IntAct/BioGRID) [PMID 26496610]; RPS10 (IntAct/BioGRID) [PMID 26496610]; RPS16 (BioGRID) [PMID 35271311]; RPS29 (IntAct/BioGRID) [PMID 26496610]; RPS3 (IntAct/BioGRID) [PMID 26496610]; RPS4X (IntAct/BioGRID) [PMID 26496610]; RRP1B (BioGRID) [PMID 33961781]; RSRC1 (IntAct/BioGRID) [PMID 27173435]; SDCBP (IntAct/BioGRID) [PMID 32296183]; SHQ1 (IntAct/BioGRID) [PMID 26496610].
EXOSC4 interacts with SKIC2 (BIND/IntAct/BioGRID/HPRD) [PMID 15231747]; SKIC3 (BioGRID) [PMID 26344197]; SLIT2 (IntAct/BioGRID) [PMID 27173435]; SLTM (BioGRID) [PMID 33961781]; SMPD4 (BIND/IntAct/BioGRID/HPRD) [PMID 15231747]; SMURF1 (BioGRID) [PMID 34662580]; SNAI1 (BioGRID) [PMID 29331416]; SNRNP70 (BioGRID) [PMID 29802200]; SPATS2 (BioGRID) [PMID 33961781]; SRP9 (BioGRID) [PMID 35271311]; STAU1 (BioGRID) [PMID 36232890]; TAGLN (IntAct) [PMID 32774160]; TBL3 (BioGRID) [PMID 33961781]; TENT4B (BioGRID) [PMID 33961781]; TET3 (IntAct/BioGRID) [PMID 30021884]; THOP1 (BioGRID) [PMID 24981860]; TOM1 (BioGRID) [PMID 22863883]; TRIM67 (BioGRID) [PMID 36215168]; TSEN15 (BIND/IntAct/BioGRID) [PMID 15231747]; TXNDC16 (IntAct/BioGRID) [PMID 26496610]; UFL1 (BioGRID) [PMID 32807901]; UPF1 (BioGRID/HPRD) [PMID 14527413, 35831314]; UPF2 (BioGRID/HPRD) [PMID 14527413, 35831314]; UPF3A (BioGRID) [PMID 14527413]; UPF3B (BioGRID/HPRD) [PMID 14527413, 35831314].
EXOSC4 interacts with UTP18 (BioGRID) [PMID 33961781]; UTP3 (IntAct/BioGRID) [PMID 26496610, 33961781]; UTP4 (BioGRID) [PMID 33961781]; WDR18 (IntAct/BioGRID) [PMID 26496610]; WDR3 (BioGRID) [PMID 33961781]; WDR36 (BioGRID) [PMID 33961781]; WTAP (BioGRID) [PMID 34133714]; WWP2 (BioGRID) [PMID 31048545]; XRN1 (BioGRID) [PMID 35831314]; XRN2 (BioGRID) [PMID 35831314]; ZC3H18 (BioGRID) [PMID 29298432, 33961781]; ZCCHC8 (BioGRID) [PMID 24981860, 33961781]; ZFC3H1 (BioGRID) [PMID 33961781]; ZRANB1 (BioGRID) [PMID 35944360].
EXOSC4 is affected by magnesium(2+) (IntAct) [PMID 14681455, 17174896, 20531386, 23352926, 23439679, 23910895 and 2 more].
EXOSC4 is in a complex with DCP2 (CORUM) [PMID 14527413]; DIS3 (IntAct/CORUM) [PMID 11719186, 14681455, 17174896, 20531386, 23352926, 23439679 and 3 more]; DIS3L (IntAct/CORUM) [PMID 14681455, 17174896, 20531386, 20531389, 23352926, 23439679 and 3 more]; EXOSC1 (IntAct/CORUM) [PMID 11719186, 14681455, 17174896, 20531386, 20531389, 23352926 and 4 more]; EXOSC10 (IntAct/CORUM) [PMID 11719186, 14527413, 14681455, 17174896, 20531386, 20531389 and 5 more]; EXOSC2 (IntAct/CORUM) [PMID 11719186, 14527413, 14681455, 17174896, 20531386, 20531389 and 5 more]; EXOSC3 (IntAct/CORUM) [PMID 11719186, 14681455, 17174896, 20531386, 20531389, 23352926 and 4 more]; EXOSC5 (IntAct/CORUM) [PMID 11719186, 14681455, 17174896, 20531386, 20531389, 23352926 and 4 more]; EXOSC6 (IntAct/CORUM) [PMID 11719186, 14681455, 17174896, 20531386, 20531389, 23352926 and 4 more]; EXOSC7 (IntAct/CORUM) [PMID 11719186, 14681455, 17174896, 20531386, 20531389, 23352926 and 4 more]; EXOSC8 (IntAct/CORUM) [PMID 11719186, 14681455, 17174896, 20531386, 20531389, 23352926 and 4 more]; EXOSC9 (IntAct/CORUM) [PMID 11719186, 14681455, 17174896, 20531386, 20531389, 23352926 and 4 more]; MPHOSPH6 (CORUM) [PMID 20531389]; PARN (CORUM) [PMID 14527413]; UPF1 (CORUM) [PMID 14527413]; UPF2 (CORUM) [PMID 14527413]; UPF3B (CORUM) [PMID 14527413]; XRN1 (CORUM) [PMID 14527413]; XRN2 (CORUM) [PMID 14527413].